# abnormal touch escape response

Organism: Mus musculus
Source: Mouse Genome Informatics, Mammalian Phenotype annotations of single-gene genotypes

anomaly in the ability of an animal to respond to the approach of a human hand by fleeing from it

Genes whose perturbation gives this phenotype (3):
- Gena350: Gena350/Gena350<+>
- Gena151: Gena151/Gena151<+>
- Gena135: Gena135/Gena135<+>

Further genes annotated to more specific terms (1):
- Gena353

Identifier: MP:0012001
Parent terms: is a abnormal sensory capabilities/reflexes/nociception
Child terms with annotated genes: impaired touch escape response (1)
